spindle organization
Aspergillus nidulans FGSC A4, Gene Ontology annotations

A process that is carried out at the cellular level which results in the assembly, arrangement of constituent parts, or disassembly of the spindle, the array of microtubules and associated molecules that forms between opposite poles of a eukaryotic cell during DNA segregation and serves to move the duplicated chromosomes apart.

Identifier: GO:0007051
Synonyms: spindle organisation
Parent terms: is a microtubule cytoskeleton organization; is a cell cycle process
Child terms with annotated genes: meiotic spindle organization (3); mitotic spindle organization (27); astral microtubule organization (2); microtubule anchoring at spindle pole body (2); spindle assembly (18); spindle disassembly (5); spindle elongation (9)
Aspect: biological process
Evidence codes: IEA electronic annotation

Genes annotated directly (1):
- alpA (protein alpA): involved in, IEA

Further genes annotated to more specific terms (35):
ANIA_05815 ANIA_06187 ANIA_01005 ANIA_00715 ANIA_02886 rrd2 ANIA_10137 ANIA_04085 cdc48 benA nudA ANIA_04867 klpA stu1 ANIA_01424 ANIA_03724 tvp38 cdcA bimG tubC mipA ANIA_08120 AN1361 npl4 bcp1
ANIA_05873 nuf2 bimC eb1 rrd1 plkA ANIA_02176 ANIA_05403 ANIA_10225 ANIA_02128
